Organism: Homo sapiens
Source: DGIdb

Targets (20):
- IMPDH1 (inosine monophosphate dehydrogenase 1): inhibitor; ChEMBL, GuideToPharmacology, TEND, TdgClinicalTrial
- HPRT1 (hypoxanthine phosphoribosyltransferase 1): FDA, PharmGKB
- SMN2 (survival of motor neuron 2, centromeric): DTC
- UGT1A10 (UDP glucuronosyltransferase family 1 member A10): NCI
- IMPDH2 (inosine monophosphate dehydrogenase 2): inhibitor; ChEMBL, GuideToPharmacology, PharmGKB, TEND, TdgClinicalTrial
- PPARG (peroxisome proliferator activated receptor gamma): DTC
- IL18 (interleukin 18): NCI
- AR (androgen receptor): DTC
- CYP3A4 (cytochrome P450 family 3 subfamily A member 4): PharmGKB
- SMN1 (survival of motor neuron 1, telomeric): DTC
- HSD17B10 (hydroxysteroid 17-beta dehydrogenase 10): DTC
- BIRC5 (baculoviral IAP repeat containing 5): NCI
- NFATC1 (nuclear factor of activated T cells 1): PharmGKB
- SNCA (synuclein alpha): DTC
- CES2 (carboxylesterase 2): PharmGKB
- SLCO1B3 (solute carrier organic anion transporter family member 1B3): PharmGKB
- CES1 (carboxylesterase 1): PharmGKB
- UGT1A7 (UDP glucuronosyltransferase family 1 member A7): PharmGKB
- CYP3A5 (cytochrome P450 family 3 subfamily A member 5): PharmGKB
- CYP2C8 (cytochrome P450 family 2 subfamily C member 8): PharmGKB

Compound: MYCOPHENOLATE
